per2
Homo sapiens, Harmonizome dataset GeneRIF Biological Term Annotations

period circadian clock 2. This gene is a member of the Period family of genes and is expressed in a circadian pattern in the suprachiasmatic nucleus, the primary circadian pacemaker in the mammalian brain. Genes in this family encode components of the circadian rhythms of locomotor activity, metabolism, and behavior. This gene is upregulated by CLOCK/ARNTL heterodimers but then represses this upregulation in a feedback loop using PER/CRY heterodimers to interact with CLOCK/ARNTL. Polymorphisms in this gene may increase the risk of getting certain cancers and have been linked to sleep disorders. [provided by RefSeq, Jan 2014] (NCBI Entrez Gene Database, 8864)

Set type: biological term
Association: gene-biological term associations from literature-supported statements describing functions of genes
Measurement: association by literature curation

Genes (24):
ADORA2B BMAL1 BMAL2 CCNE1 CDKN2A CEBPA CLOCK CRY1 CRY2 CSNK1D CSNK1E DBP DRD2 ESR1 GADD45A HIF1A HUS1 MRE11 PER1 PER2 PER3 RB1 SLC22A1 TGFB2
